GO term: intrinsic apoptotic signaling pathway in response to hydrogen peroxide
Species: Rattus norvegicus
Database: Gene Ontology annotations
Description: The series of molecular signals in which an intracellular signal is conveyed to trigger the apoptotic death of a cell. The pathway is induced in response to hydrogen peroxide (H2O2).
Identifier: GO:0036481
Synonyms: hydrogen peroxide-induced intrinsic apoptotic signaling pathway; intrinsic apoptotic signaling pathway in response to H2O2
Parent terms: is a intrinsic apoptotic signaling pathway in response to oxidative stress; part of hydrogen peroxide-mediated programmed cell death
Aspect: biological process
Evidence codes: ISO sequence orthology

Genes annotated directly (3):
- Pdcd10 (programmed cell death 10): involved in, ISO
- Stk25 (serine/threonine kinase 25): involved in, ISO
- Map2k4 (mitogen activated protein kinase kinase 4): involved in, ISO
